# NUGC3_STOMACH

Organism: Homo sapiens
Source: Harmonizome dataset CCLE Cell Line Proteomics
Set type: cell line
Association: gene-cell line associations by differential expression of genes across cell lines
Measurement: protein expression by mass spectrometry

Stomach Adenocarcinoma cell line (Cancer Cell Line Encyclopedia)

Genes (313):
MAPK10, PRKCE, CLK3, NEK3, DENND4B, POMGNT2, HINT2, ARMC1, TPPP, TST, NFATC1, KIAA0513, FKBP7, SUOX, GADD45GIP1, HMGN5, MYH10, MOCS1, AFAP1L2, LIMCH1, ZFPM1, NHP2, HABP2, PRKCSH, RBMY1B,
GYS1, RNF138, CEBPA, TUBA4A, TUBA3C, MID1, SIRT5, NRBP2, ZNF639, ANP32E, MPLKIP, MSRA, NCAM1, GRWD1, EMC9, PALD1, FLCN, BPGM, PPHLN1, CCDC97, EIF4ENIF1, SLC27A3, TMCO6, CEACAM5, TRPC4,
RNF135, AKAP8, SH3GLB1, GTF3C2, DR1, WTAP, LAGE3, RAB3B, GNAO1, NFKBIB, COPZ2, TFPI, CRIPT, FLOT1, DCUN1D2, MRTO4, TRIM25, MED19, RGP1, RBP7, ABCC1, FBXO4, COX11, CCDC47, DDX24,
ANXA1, ARG2, FNDC3A, COX6C, MAN2B1, SKIC8, NUBP2, GDPD3, PDCD6IP, HK3, EHMT1, FOXO3, UCHL1, ADGRA3, CCM2, ZC3H13, FADD, LBR, PLXNB1, IDH3G, CREB3L2, STON1, MRPL33, DPEP1, SLC4A2,
FUCA2, EIF1AD, ALKBH6, SEC61B, CRTC1, DGAT1, NIPAL1, USP51, ZNF580, METAP2, RAD51C, DNAJC17, TMED3, MRPS7, HERC4, PPM1B, PPT1, COQ10A, GNG7, BLVRA, TTC9, PPP1CB, RANBP2, IFT70A, RBBP7,
AGR2, NECAP2, SKP1, VCAM1, BHLHE40, PRODH, ZNF207, MSRB2, FXR1, MAF1, CNOT12, PCBD2, MAPKAP1, TRIM13, STK38L, F3, GPI, ARL8A, TUBB4B, NDFIP1, PPP1R13B, FKRP, NSMCE2, CHD8, KLHL20,
TMEM165, BKGD, PI4KB, ESF1, SNRPB, COMMD6, HIP1, LARP1, CYP2U1, HMGCL, MTARC1, TPM1, RAP1B, STON2, NSDHL, DTNA, ITPK1, SRD5A3, CST7, RACGAP1, YWHAZ, MAGI1, E4F1, OSBPL5, FBXL15,
ANKRD49, SDHD, PSMA3, MTHFS, ANKRD46, FOXM1, ELF3, ALDH1A1, SUPV3L1, LIFR, CYP1B1, RPL10A, GSTZ1, RCC2, HERPUD1, NEK6, AGPAT4, METAP1D, VPS18, MAN2B2, FUBP1, KIAA1143, FASTKD4, MLF2, UBE2I,
AMPH, M6PR, NT5DC1, SLC25A31, RPS3, FUNDC2, CEP131, EEF1A1P5, PAK2, CYP4F11, MOCS2, HLA-A, RHEBP1, GRAMD1B, GDF15, TMA7, GLCCI1, PACS2, TRA2B, NDUFV1, GATA2, OVCA2, KIF11, PLAAT3, SAMSN1,
STX10, PARVB, DDR2, ARID2, PPIE, POP1, VWA8, SBNO1, TYMS, POLR1A, RCHY1, RYBP, MEX3D, GMPR, MOXD1, COASY, WNT5A, PFDN6, CMTM7, AMOT, TTC28, NOSTRIN, NDRG1, NFU1, SNRNP200,
PTRH2, CFI, CPS1, UCHL5, NAMPT, RNF146, ICOSLG, GINS4, TCF7L2, RCCD1, PNKP, APH1A, RRAGD, SHROOM2, ANKRD39, INTS3, PLIN3, GGA3, ARID4A, ATE1, HNRNPUL1, FMNL1, NCOR2, ELF1, OXCT1,
PMVK, A1CF, SNRPD1, SLC25A44, DYNLRB1, ABITRAM, DHX15, GART, UBE2F, LSM8, RETSAT, PRKACB, ARPC2, CREB1, BOLA2, TAF6L, FYB1, STXBP2, GALNT6, HAUS7, METTL2B, C9orf78, SATB2, LMBR1, EIF6,
GGA2, TXNRD2, CHDH, HNRNPA0, ALKBH5, NOL9, DAB2, ALOX5, ATXN3, C12orf57, PSMB4, LUC7L, YIPF3

Link: https://depmap.org/portal/cell_line/NUGC3_STOMACH
